Gene set: PMC7054255-41416 2019 713 MOESM1 ESM.docx-0-PPARG PPARG
Species: Homo sapiens
Database: Enrichr library Rummagene transcription factors
Study: PMC7054255
Set type: gene sets mined from supplementary tables of open-access papers
Resource: https://rummagene.com/

Genes (16):
PTCH1, PTEN, RAB35, RAD50, RAF1, RARA, RB1, RET, RHEB, RICTOR, RNF43, ROS1, RSPO1, RSPO2, RUNX1, SMAD2
